# RNA polymerase II carboxy-terminal domain kinase activity (GO:0008353)

Organism: Drosophila melanogaster
Source: FlyEnrichr library GO Molecular Function 2018
Set type: genes annotated to a Gene Ontology molecular function

Genes (10):
Tfb1 CycH Mat1 Cdk7 Xpd Cdk12 hay Cdk9 Tfb4 mrn
